naphthalene catabolic process
Homo sapiens, Gene Ontology annotations

The chemical reactions and pathways resulting in the breakdown of naphthalene.

Identifier: GO:1901170
Synonyms: naphthalene breakdown; naphthalene catabolism; naphthalene degradation
Parent terms: is a hydrocarbon catabolic process
Aspect: biological process
Evidence codes: IDA direct assay

Genes annotated directly (1):
- CYP2F1 (cytochrome P450 family 2 subfamily F member 1): involved in, IDA PMID:10383923
